Organism: Homo sapiens
Source: Enrichr library Rummagene transcription factors
Set type: gene sets mined from supplementary tables of open-access papers
Resource: https://rummagene.com/

Genes (40):
ADA CCNA2 CCNB1 CCNG1 CD82 CDK6 CKS2 CSTA F3 GFI1 HBEGF IGFBP3 IGFBP6 IL1B IL1RAP ITGA3 KIF23 KRT1 KRT14 KRT6A KRT6B KRT6C LYN PLAU PMAIP1
PRNP PTHLH PTPN12 RAC2 S100A4 S100A7 S100A7A S100A7P3 S100A8 SERPINB2 SERPINE1 SFN SH2B3 TNC XPC

Set: PMC5423105-cdd201710x15.xlsx-Sheet1-Choi P63 KD AR
Study: PMC5423105
